Organism: Saccharomyces cerevisiae S288C
Source: Gene Ontology annotations
Aspect: cellular component
Evidence codes: IPI physical interaction

Genes annotated directly (2):
- RAI1 (decapping nuclease): part of, IPI PMID:25722373
- RAT1 (ssRNA exonuclease RAT1): part of, IPI PMID:25722373

GO term: RNA polymerase II termination complex
A conserved protein complex capable of 5'-3' exoribonuclease activity. It is able to promote RNA polymerase II (RNAPII) transcription termination by degrading pre-mRNA from the newly formed 5' phosphorylated end.
Identifier: GO:0110103
Synonyms: TXT complex
Parent terms: is a nuclear protein-containing complex; is a phosphatase complex; is a exoribonuclease complex
